# hindbrain development

Organism: Homo sapiens
Source: Gene Ontology annotations
Aspect: biological process
Evidence codes: IEA electronic annotation; ISS sequence or structural similarity

The process whose specific outcome is the progression of the hindbrain over time, from its formation to the mature structure. The hindbrain is the posterior of the three primary divisions of the developing chordate brain, or the corresponding part of the adult brain (in vertebrates, includes the cerebellum, pons, and medulla oblongata and controls the autonomic functions and equilibrium).

Genes annotated directly (6):
- BMP5 (bone morphogenetic protein 5): involved in, ISS; IEA
- BMP7 (bone morphogenetic protein 7): involved in, ISS; IEA
- CEP290 (centrosomal protein 290): involved in, ISS PMID:16682973
- GLI2 (GLI family zinc finger 2): involved in, ISS
- KDM2B (lysine demethylase 2B): involved in, ISS; IEA
- SHH (sonic hedgehog signaling molecule): involved in, ISS

Genes annotated directly: involved in, IEA (4):
CTNNB1 NEUROG3 PTF1A WLS

Further genes annotated to more specific terms (74):
HSPA5, NAV2, PDSS2, NEUROD1, OGDH, NCOA1, PSEN1, FOXC1, PTBP2, ATP1B2, FAIM2, TRNP1, KCNC1, GRIN3A, PROX1, EGR2, ATF2, SEMA4C, MYO16, FLNA, SEZ6L, HNRNPD, LHX1, KCNE1, NCOR2,
EN1, ATIC, DLL1, SSTR1, HAP1, WHRN, CLP1, ZNF365, CD3E, SEZ6L2, MT-ND4, PHOX2B, ATP7A, RORA, PAK1, NRXN1, CEND1, DLC1, LPAR1, FZD4, CTNNA2, OPHN1, NLGN4X, TUBA1A, KNDC1,
EPHB2, NCSTN, AGTPBP1, CBLN1, FOXP2, UQCRQ, GPR161, KIF14, NOG, GART, SEZ6, MDK, GRID2, NEUROD2, ARL13B, ATF5, WNT1, ABAT, SCN5A, MT-CO1, COQ8B, TTBK2, EPHB1, SDF4

Identifier: GO:0030902
Synonyms: rhombencephalon development
Parent terms: is a animal gross anatomical part developmental process; part of brain development
Child terms with annotated genes: cell differentiation in hindbrain (14); cell proliferation in hindbrain (3); cell migration in hindbrain (10); rhombomere development (1); medulla oblongata development (3); hindbrain morphogenesis (23); hindbrain maturation (1); fourth ventricle development (1); metencephalon development (64)
